Organism: Mus musculus
Source: TFLink, small- and large-scale evidence (part 3 of 3)

Targets, continued:
Raly, Ramac, Ramacl, Ramp1, Ran, Ranbp1, Ranbp10, Ranbp2, Ranbp3, Ranbp6, Ranbp9, Rangap1, Rap1a, Rap1b, Rap1gap, Rap2a, Rap2c, Rapgef1, Rapgef2, Rapgef3, Rapgef6, Raph1, Rapsn, Rara, Rarg,
Rars1, Rars2, Rasa1, Rasa2, Rasa3, Rasal1, Rasal2, Rasal3, Rasd1, Rasgrf2, Rasgrp2, Rasgrp4, Rasl11b, Rasl2-9, Rassf1, Rassf2, Rassf3, Rassf4, Rassf5, Rassf7, Raver1, Rb1cc1, Rbak, Rbbp4, Rbbp5,
Rbbp6, Rbbp7, Rbck1, Rbfa, Rbis, Rbks, Rbl1, Rbl2, Rbm10, Rbm12, Rbm12b2, Rbm14, Rbm15, Rbm17, Rbm18, Rbm19, Rbm22, Rbm25, Rbm26, Rbm27, Rbm3, Rbm33, Rbm34, Rbm38, Rbm39,
Rbm4, Rbm41, Rbm42, Rbm43, Rbm45, Rbm48, Rbm4b, Rbm5, Rbm6, Rbm7, Rbm8a, Rbms2, Rbmx, Rbmx2, Rbmxl1, Rbpj, Rbpjl, Rbpms, Rbsn, Rbx1, Rc3h1, Rc3h2, Rcan1, Rcan3, Rcbtb1,
Rcbtb2, Rcc1, Rcc1l, Rcc2, Rccd1, Rce1, Rchy1, Rcl1, Rcor1, Rcor2, Rcsd1, Rdh10, Rdh11, Rdh12, Rdh13, Rdh14, Rdh5, Rdm1, Rec114, Recql, Recql4, Recql5, Reep3, Reep4, Reep5,
Reep6, Relb, Relch, Rell1, Rell2, Relt, Reps1, Rer1, Rere, Resf1, Rest, Retreg2, Retreg3, Retsat, Rev3l, Rex1bd, Rexo2, Rexo4, Rexo5, Rfc1, Rfc2, Rfc3, Rfc4, Rfc5, Rfesd,
Rffl, Rfk, Rflnb, Rfng, Rft1, Rftn1, Rfwd3, Rfx1, Rfx3, Rfx5, Rfx7, Rfxank, Rgcc, Rgl1, Rgl2, Rgmb, Rgp1, Rgs1, Rgs10, Rgs12, Rgs14, Rgs19, Rgs2, Rgs3, Rgs9,
Rgs9bp, Rhbdd1, Rhbdd2, Rhbdd3, Rhbdf1, Rhbdf2, Rhd, Rheb, Rhebl1, Rhno1, Rhoa, Rhobtb1, Rhobtb2, Rhog, Rhoh, Rhoq, Rhot1, Rhot2, Rhox5, Rhpn1, Rhpn2, Ribc1, Ric1, Ric8a, Ric8b,
Rictor, Rida, Rilpl2, Rimkla, Rin3, Ring1, Rinl, Rint1, Riok3, Riox1, Riox2, Ripk1, Ripk2, Ripk3, Ripor1, Ripor2, Rita1, Rlf, Rlim, Rmc1, Rmdn1, Rmdn3, Rmi1, Rmnd1, Rmnd5a,
Rmnd5b, Rnase4, Rnaseh1, Rnaseh2a, Rnaseh2b, Rnaseh2c, Rnasek, Rnasel, Rnd1, Rnd2, Rnd3, Rnf10, Rnf103, Rnf11, Rnf111, Rnf113a1, Rnf114, Rnf115, Rnf121, Rnf123, Rnf126, Rnf13, Rnf135, Rnf139, Rnf14,
Rnf141, Rnf144b, Rnf145, Rnf146, Rnf149, Rnf150, Rnf166, Rnf167, Rnf168, Rnf169, Rnf17, Rnf170, Rnf181, Rnf185, Rnf186, Rnf2, Rnf20, Rnf207, Rnf213, Rnf214, Rnf215, Rnf216, Rnf220, Rnf24, Rnf25,
Rnf26, Rnf31, Rnf34, Rnf38, Rnf4, Rnf40, Rnf41, Rnf43, Rnf44, Rnf5, Rnf6, Rnf7, Rnf8, Rnft1, Rnft2, Rngtt, Rnh1, Rnls, Rnmt, Rnpc3, Rnpep, Rnpepl1, Rnps1, Ro60, Rock1,
Rogdi, Rom1, Romo1, Ropn1l, Rora, Rp9, Rpa1, Rpa3, Rpain, Rpap1, Rpap2, Rpap3, Rpe, Rpf1, Rpf2, Rpgr, Rpgrip1, Rpgrip1l, Rpia, Rpl10, Rpl10a, Rpl11, Rpl12, Rpl13, Rpl13a,
Rpl14, Rpl15, Rpl17, Rpl18, Rpl18a, Rpl19, Rpl21, Rpl22, Rpl22l1, Rpl23, Rpl23a, Rpl24, Rpl26, Rpl27, Rpl27a, Rpl28, Rpl29, Rpl3, Rpl30, Rpl31, Rpl32, Rpl34, Rpl35, Rpl35a, Rpl36,
Rpl36a, Rpl37, Rpl37a, Rpl38, Rpl39, Rpl4, Rpl41, Rpl5, Rpl6, Rpl7, Rpl7a, Rpl7l1, Rpl8, Rpl9, Rplp0, Rplp1, Rplp2, Rpn1, Rpn2, Rpp14, Rpp21, Rpp25l, Rpp30, Rpp38, Rprd1a,
Rprd1b, Rprd2, Rps10, Rps11, Rps12, Rps13, Rps14, Rps15, Rps15a, Rps16, Rps17, Rps18, Rps19, Rps19bp1, Rps2, Rps20, Rps21, Rps23, Rps24, Rps25, Rps26, Rps27, Rps27a, Rps27l, Rps28,
Rps29, Rps3, Rps3a1, Rps4x, Rps5, Rps6, Rps6ka1, Rps6ka2, Rps6ka3, Rps6ka4, Rps6ka5, Rps6kb1, Rps6kb2, Rps6kc1, Rps6kl1, Rps7, Rps8, Rps9, Rpsa, Rptor, Rpusd1, Rpusd2, Rpusd3, Rpusd4, Rrad,
Rraga, Rragb, Rragc, Rras, Rrbp1, Rreb1, Rrm1, Rrm2, Rrm2b, Rrn3, Rrp1, Rrp12, Rrp15, Rrp1b, Rrp36, Rrp7a, Rrp8, Rrp9, Rrs1, Rsad1, Rsad2, Rsbn1, Rsbn1l, Rsf1, Rsl1,
Rsl1d1, Rsl24d1, Rsph1, Rsph3a, Rsph3b, Rsph9, Rspry1, Rsrc1, Rsrc2, Rsrp1, Rsu1, Rtca, Rtcb, Rtel1, Rtf1, Rtf2, Rtl8b, Rtl8c, Rtn3, Rtn4, Rtn4ip1, Rtn4r, Rtp4, Rtraf, Rttn,
Rubcn, Rubcnl, Rufy3, Rufy4, Rundc1, Rundc3a, Runx3, Rusc1, Rusf1, Ruvbl1, Ruvbl2, Rwdd1, Rwdd2a, Rwdd2b, Rwdd3, Rwdd4a, Rxrb, Rxylt1, S100a1, S100a13, S100a14, S100a2, S100a3, S100a4, S100a6,
S100pbp, S1pr1, Saal1, Sac3d1, Sack1d, Sack1g, Sack1h, Sacm1l, Sacs, Sae1, Safb, Safb2, Samd1, Samd14, Samd15, Samd8, Samd9l, Samhd1, Samm50, Samsn1, Samtor, Sap30, Sap30bp, Sap30l, Sapcd2,
Sar1a, Sar1b, Saraf, Sardh, Sarm1, Sarnp, Sars1, Sars2, Sart1, Sart3, Sash3, Sass6, Sat1, Satb1, Satb2, Sav1, Saxo2, Saysd1, Sbds, Sbf1, Sbk1, Sbno1, Sbno2, Sc5d, Scaf1,
Scaf11, Scaf4, Scaf8, Scai, Scamp2, Scamp3, Scamp4, Scap, Scara5, Scarb1, Scarb2, Sccpdh, Scel, Scfd1, Scfd2, Scg5, Scimp, Sclt1, Scly, Scml4, Scn2a, Scn2b, Scn3a, Scnm1, Scnn1g,
Sco1, Sco2, Scoc, Scp2, Scpep1, Scrib, Scrn2, Scrn3, Scrt2, Scyl1, Scyl2, Scyl3, Sdad1, Sdc4, Sdcbp, Sdcbp2, Sde2, Sdf2, Sdf2l1, Sdf4, Sdha, Sdhaf2, Sdhaf3, Sdhb, Sdhc,
Sdhd, Sdk2, Sdr39u1, Sdr42e1, Sdsl, Sec11a, Sec11c, Sec13, Sec14l1, Sec14l2, Sec16a, Sec16b, Sec22a, Sec22b, Sec22c, Sec23a, Sec23b, Sec23ip, Sec24a, Sec24c, Sec24d, Sec31a, Sec61a1, Sec61a2, Sec61b,
Sec61g, Sec62, Secisbp2, Secisbp2l, Seh1l, Sel1l, Selenbp1, Selenof, Selenoh, Selenoi, Selenok, Selenom, Selenoo, Selenos, Selenot, Selplg, Sem1, Sema3b, Sema3f, Sema3g, Sema4a, Sema4b, Sema4d, Sema6b, Sema6c,
Senp1, Senp2, Senp3, Senp5, Senp6, Senp7, Senp8, Sephs1, Sephs2, Sepsecs, Septin1, Septin10, Septin2, Septin6, Septin7, Septin8, Septin9, Serac1, Serbp1, Serf2, Sergef, Serhl, Serinc1, Serinc2, Serinc3,
Serinc4, Serinc5, Serp1, Serpinb12, Serpinb6a, Serpinb6b, Serpinb9, Serpinb9b, Serpinf1, Serpini1, Sertad1, Sertad2, Sertad3, Sesn1, Sesn2, Sesn3, Set, Setd1a, Setd2, Setd3, Setd5, Setd6, Setdb2, Setmar, Setx,
Sf1, Sf3a1, Sf3a2, Sf3a3, Sf3b1, Sf3b2, Sf3b3, Sf3b4, Sf3b6, Sfi1, Sfmbt1, Sfpq, Sfr1, Sfswap, Sft2d1, Sft2d2, Sfxn1, Sfxn2, Sfxn4, Sfxn5, Sgk1, Sgk3, Sgms1, Sgo1, Sgo2,
Sgpl1, Sgsh, Sgsm2, Sgsm3, Sgta, Sgtb, Sh2b1, Sh2b2, Sh2b3, Sh2d1b1, Sh2d2a, Sh2d6, Sh3bgrl, Sh3bgrl3, Sh3bp1, Sh3bp2, Sh3bp5, Sh3bp5l, Sh3d19, Sh3gl1, Sh3glb1, Sh3kbp1, Sh3rf1, Sh3tc1, Sharpin,
Shb, Shc1, Shcbp1, Shfl, Shisa5, Shkbp1, Shld1, Shld2, Shmt1, Shmt2, Shoc2, Shox2, Shpk, Shprh, Shq1, Siae, Siah1b, Sidt1, Sidt2, Siglecg, Sigmar1, Sik1, Sik2, Sik3, Sike1,
Sil1, Sin3a, Sipa1, Sipa1l1, Sipa1l3, Sir2l1, Siral2, Sirpa, Sirt1, Sirt2, Sirt3, Sirt4, Sirt6, Sirt7, Sit1, Six1, Six2, Six5, Ska1, Ska2, Ska3, Skap2, Ski, Skic2, Skic3,
Skic8, Skil, Skp1, Skp2, Sla, Sla2, Slain1, Slain2, Slamf1, Slamf7, Slamf9, Slc10a3, Slc10a7, Slc11a2, Slc12a2, Slc12a4, Slc12a6, Slc12a7, Slc12a8, Slc12a9, Slc13a3, Slc14a1, Slc15a3, Slc15a4, Slc16a1,
Slc16a11, Slc16a13, Slc16a14, Slc16a3, Slc16a6, Slc17a5, Slc17a9, Slc19a1, Slc19a2, Slc1a4, Slc1a5, Slc20a1, Slc22a15, Slc22a17, Slc22a21, Slc22a23, Slc22a5, Slc23a1, Slc23a2, Slc23a4, Slc25a1, Slc25a11, Slc25a14, Slc25a15, Slc25a16,
Slc25a17, Slc25a19, Slc25a20, Slc25a22, Slc25a23, Slc25a25, Slc25a28, Slc25a29, Slc25a3, Slc25a30, Slc25a32, Slc25a33, Slc25a35, Slc25a36, Slc25a38, Slc25a39, Slc25a4, Slc25a40, Slc25a42, Slc25a44, Slc25a45, Slc25a46, Slc25a5, Slc25a51, Slc25a53,
Slc26a1, Slc26a11, Slc26a2, Slc26a6, Slc26a7, Slc27a1, Slc27a4, Slc28a2, Slc29a2, Slc29a3, Slc2a1, Slc2a3, Slc2a4, Slc2a5, Slc2a6, Slc2a9, Slc30a1, Slc30a3, Slc30a5, Slc30a6, Slc30a7, Slc30a9, Slc31a1, Slc31a2, Slc33a1,
Slc33a2, Slc35a1, Slc35a2, Slc35a3, Slc35a4, Slc35a5, Slc35b1, Slc35b2, Slc35b3, Slc35b4, Slc35c1, Slc35d1, Slc35d2, Slc35e1, Slc35e2, Slc35e3, Slc35f5, Slc35f6, Slc35g1, Slc35h1, Slc36a1, Slc37a1, Slc37a2, Slc37a3, Slc38a1,
Slc38a10, Slc38a12, Slc38a2, Slc38a6, Slc38a7, Slc38a9, Slc39a1, Slc39a11, Slc39a13, Slc39a3, Slc39a4, Slc39a6, Slc39a7, Slc39a8, Slc39a9, Slc3a2, Slc41a1, Slc41a3, Slc43a1, Slc43a2, Slc43a3, Slc44a1, Slc45a4, Slc48a1, Slc49a4,
Slc4a10, Slc4a1ap, Slc4a2, Slc4a8, Slc50a1, Slc52a2, Slc52a3, Slc5a11, Slc5a3, Slc5a6, Slc60a1, Slc60a2a, Slc60a2b, Slc61a1, Slc66a1, Slc66a2, Slc66a3, Slc67a1, Slc67a2, Slc68a1, Slc68a2, Slc6a21, Slc6a6, Slc71a2, Slc75a1,
Slc7a1, Slc7a4, Slc7a5, Slc7a6, Slc7a6os, Slc7a7, Slc8b1, Slc9a1, Slc9a4, Slc9a5, Slc9a8, Slc9a9, Slc9b2, Slc9d1, Slco2a1, Slco2b1, Slco3a1, Slco4a1, Slco5a1, Slf1, Slf2, Slfn1, Slfn14, Slfn2, Slfn3,
Slfn5, Slfn8, Slirp, Slmap, Sltm, Slu7, Slx1b, Slx4, Slx4ip, Slx9, Smad2, Smad4, Smad5, Smad7, Smagp, Smap1, Smap2, Smarca4, Smarca5, Smarcad1, Smarcal1, Smarcc1, Smarcc2, Smarcd1, Smarcd2,
Smarce1, Smc1a, Smc2, Smc4, Smc6, Smchd1, Smcr8, Smdt1, Smg1, Smg5, Smg6, Smg7, Smg8, Smg9, Smim10l1, Smim11, Smim12, Smim13, Smim14, Smim15, Smim17, Smim19, Smim20, Smim24, Smim26,
Smim29, Smim30, Smim33, Smim7, Smim8, Smn1, Smndc1, Smox, Smpd1, Smpd3, Smpd4, Smpd5, Smr3a, Sms, Smtn, Smu1, Smurf1, Smurf2, Smyd3, Smyd4, Smyd5, Snai1, Snap29, Snap47, Snapc1,
Snapc2, Snapc3, Snapc4, Snapc5, Snapin, Snd1, Snf8, Snhg16, Snip1, Snn, Snrnp200, Snrnp25, Snrnp27, Snrnp35, Snrnp40, Snrnp48, Snrnp70, Snrpa, Snrpa1, Snrpb, Snrpb2, Snrpc, Snrpd1, Snrpd2, Snrpd3,
Snrpe, Snrpf, Snrpg, Sntb2, Snu13, Snupn, Snw1, Snx1, Snx10, Snx11, Snx12, Snx13, Snx14, Snx15, Snx16, Snx17, Snx18, Snx19, Snx20, Snx21, Snx25, Snx27, Snx29, Snx3, Snx30,
Snx32, Snx4, Snx5, Snx6, Snx7, Snx8, Snx9, Soat2, Socs1, Socs2, Socs3, Socs4, Socs5, Socs6, Socs7, Sod1, Sod2, Son, Sorbs1, Sorbs3, Sos1, Sowahc, Sox12, Sox13, Sox4,
Sp1, Sp100, Sp110, Sp2, Sp3, Sp4, Spa17, Spaca6, Spaca9, Spag7, Spag8, Spag9, Spart, Spata1, Spata13, Spata17, Spata2, Spata20, Spata24, Spata2l, Spata33, Spata6, Spata6l, Spata7, Spats1,
Spc25, Spcs1, Spcs2, Spcs3, Spdl1, Spdye4b, Specc1, Specc1l, Spef1, Spef1l, Spef2, Spg11, Spg21, Spg7, Sphk1, Sphk2, Spi1, Spic, Spice1, Spidr, Spindoc, Spink10, Spmip7, Spn, Spns1,
Spns2, Spns3, Spo11, Spop, Spopl, Spout1, Spp1, Sppl2b, Sppl3, Spr, Spred2, Spred3, Spring1, Sprtn, Spry4, Spryd3, Spryd7, Spsb2, Spsb3, Sptan1, Sptb, Sptbn1, Sptbn4, Sptlc1, Sptlc2,
Spty2d1, Sra1, Srbd1, Srcap, Srd5a1, Srd5a3, Srebf1, Srebf2, Srek1ip1, Srf, Srfbp1, Srgap2, Srgn, Sri, Srl, Srm, Srp14, Srp19, Srp68, Srp72, Srp9, Srpk1, Srpk2, Srpra, Srprb,
Srr, Srrd, Srrm1, Srrm2, Srrm3, Srrt, Srsf1, Srsf10, Srsf11, Srsf2, Srsf3, Srsf4, Srsf5, Srsf6, Srsf7, Srsf9, Ss18, Ss18l1, Ss18l2, Ssb, Ssbp1, Ssbp2, Ssbp3, Ssbp4, Ssc4d,
Ssh2, Ssh3, Ssmem1, Ssna1, Ssr1, Ssr2, Ssr3, Ssr4, Ssrp1, Ssu72, Ssx2ip, St13, St14, St3gal2, St3gal4, St3gal6, St6gal1, St6galnac4, St7, St7l, St8sia4, Stag1, Stag2, Stam, Stam2,
Stambp, Stambpl1, Stard10, Stard13, Stard3, Stard3nl, Stard4, Stard5, Stard6, Stard9, Stat3, Stat5a, Stat5b, Stat6, Stau1, Stc2, Steap3, Stil, Stim1, Stim2, Sting1, Stip1, Stk10, Stk11, Stk11ip,
Stk16, Stk24, Stk25, Stk3, Stk32c, Stk36, Stk38, Stk38l, Stk4, Stk40, Stkld1, Stmn1, Stn1, Stoml1, Stoml2, Ston1, Stox1, Stpg1, Stpg2, Stra6, Stra6l, Strada, Stradb, Strap, Strc,
Strip1, Strn3, Stt3a, Stt3b, Stx12, Stx16, Stx18, Stx1a, Stx2, Stx4a, Stx5a, Stx6, Stx7, Stx8, Stxbp1, Stxbp2, Stxbp3, Stxbp4, Styk1, Styx, Styxl1, Sub1, Sucla2, Suclg1, Suclg2,
Sucnr1, Suco, Suds3, Sufu, Sugct, Sugp1, Sugp2, Sugt1, Sulf1, Sult6b1, Sumf2, Sumo1, Sumo2, Sumo3, Sun1, Suox, Supt16, Supt20, Supt3, Supt4a, Supt5, Supt6, Supt7l, Supv3l1, Surf1,
Surf2, Surf4, Surf6, Susd1, Susd3, Susd4, Susd6, Suv39h2, Suz12, Svbp, Svil, Svop, Swap70, Swi5, Swsap1, Swt1, Syap1, Syf2, Syk, Sympk, Syn1, Syn3, Syncrip, Syngap1, Syngr1,
Syngr2, Syngr4, Synj1, Synj2, Synj2bp, Synrg, Syp, Sypl1, Sys1, Syt11, Syt14, Syt2, Sytl1, Syvn1, Szrd1, Szt2, Tab1, Tab2, Tab3, Tac4, Tacc1, Tacc3, Taco1, Tada2a, Tada2b,
Tada3, Taf1, Taf10, Taf11, Taf12, Taf13, Taf15, Taf1a, Taf1b, Taf1c, Taf1d, Taf3, Taf4, Taf4b, Taf5, Taf5l, Taf6l, Taf7, Taf8, Taf9, Tafa3, Tagap, Tagln2, Tal1, Tamm41,
Tanc1, Tango2, Tango6, Tank, Taok1, Taok2, Taok3, Tap1, Tap2, Tapbp, Tapt1, Tarbp1, Tarbp2, Tardbp, Tars1, Tars2, Tars3, Tas1r1, Tasor2, Tasp1, Tatdn1, Tatdn2, Tatdn3, Tax1bp1, Tax1bp3,
Taz, Tbc1d1, Tbc1d10a, Tbc1d10b, Tbc1d10c, Tbc1d12, Tbc1d13, Tbc1d14, Tbc1d15, Tbc1d16, Tbc1d17, Tbc1d19, Tbc1d2, Tbc1d20, Tbc1d22a, Tbc1d22b, Tbc1d23, Tbc1d25, Tbc1d31, Tbc1d32, Tbc1d4, Tbc1d7, Tbc1d8b, Tbc1d9, Tbc1d9b,
Tbca, Tbcb, Tbcc, Tbccd1, Tbcd, Tbce, Tbcel, Tbck, Tbk1, Tbkbp1, Tbl1xr1, Tbl2, Tbl3, Tbp, Tbpl1, Tbrg1, Tbrg4, Tbx19, Tbxas1, Tcaim, Tcam1, Tcea1, Tcea2, Tceal3, Tceal9,
Tceanc, Tceanc2, Tcerg1, Tcf12, Tcf19, Tcf25, Tcf3, Tcf4, Tchp, Tcirg1, Tcn2, Tcof1, Tcp1, Tcp11, Tcp11l2, Tcp11x2, Tcta, Tctn1, Tctn3, Tdg, Tdp1, Tdp2, Tdrd3, Tdrd7, Tdrkh,
Tdrp, Tec, Tecpr1, Tecpr2, Tecr, Tedc1, Tedc2, Tef, Tefm, Telo2, Tent2, Tent4a, Tent4b, Tent5a, Tent5b, Tent5c, Tent5d, Tep1, Tepsin, Terf2, Terf2ip, Tert, Tes, Tesc, Tesk2,
Tesmin, Tespa1, Tet2, Tet3, Tex10, Tex14, Tex2, Tex22, Tex261, Tex264, Tex30, Tfam, Tfap4, Tfb1m, Tfb2m, Tfcp2, Tfdp2, Tfe3, Tfeb, Tfg, Tfip11, Tfpi, Tfpt, Tfrc, Tgds,
Tgfa, Tgfb1, Tgfbr2, Tgfbrap1, Tgif1, Tgif2, Tgm2, Tgoln1, Tgs1, Tgtp1, Tgtp2, Tha1, Thada, Thap1, Thap11, Thap12, Thap2, Thap3, Thap4, Thap7, Thbd, Them4, Them6, Themis, Themis2,
Thg1l, Thnsl1, Thoc1, Thoc2, Thoc3, Thoc6, Thop1, Thra, Thrap3, Thumpd1, Thumpd2, Thumpd3, Thyn1, Tia1, Tial1, Ticam1, Ticrr, Tifab, Tigar, Tigd2, Tigd3, Tigd5, Timcc, Timeless, Timm10,
Timm10b, Timm17a, Timm17b, Timm21, Timm22, Timm23, Timm29, Timm44, Timm50, Timm8a1, Timm8b, Timm9, Timmdc1, Timp3, Tinf2, Tiparp, Tipin, Tiprl, Tirap, Tjp2, Tk1, Tk2, Tkt, Tlcd2, Tlcd3a,
Tlcd3b, Tlcd5, Tle2, Tle4, Tlk1, Tlk2, Tln1, Tlnrd1, Tlr1, Tlr4, Tlr6, Tlr9, Tm2d1, Tm2d2, Tm2d3, Tm4sf5, Tm9sf1, Tm9sf2, Tm9sf3, Tm9sf4, Tma16, Tma7, Tmbim1, Tmbim4, Tmbim6,
Tmc6, Tmc8, Tmcc1, Tmcc3, Tmco1, Tmco4, Tmed10, Tmed2, Tmed3, Tmed4, Tmed5, Tmed7, Tmed8, Tmed9, Tmem100, Tmem101, Tmem106a, Tmem106b, Tmem106c, Tmem108, Tmem109, Tmem11, Tmem115, Tmem116, Tmem120a,
Tmem120b, Tmem123, Tmem126a, Tmem126b, Tmem127, Tmem128, Tmem129, Tmem131, Tmem131l, Tmem135, Tmem138, Tmem143, Tmem144, Tmem147, Tmem14a, Tmem14c, Tmem150b, Tmem154, Tmem156, Tmem158, Tmem160, Tmem161a, Tmem161b, Tmem164, Tmem165,
Tmem167, Tmem167b, Tmem168, Tmem170, Tmem170b, Tmem175, Tmem176a, Tmem176b, Tmem177, Tmem179b, Tmem18, Tmem181a, Tmem183a, Tmem184b, Tmem184c, Tmem185a, Tmem185b, Tmem186, Tmem19, Tmem191, Tmem192, Tmem198, Tmem198b, Tmem201, Tmem203,
Tmem208, Tmem209, Tmem214, Tmem216, Tmem217, Tmem218, Tmem219, Tmem220, Tmem221, Tmem222, Tmem223, Tmem229b, Tmem230, Tmem231, Tmem234, Tmem237, Tmem240, Tmem242, Tmem245, Tmem248, Tmem25, Tmem256, Tmem258, Tmem259, Tmem260,
Tmem267, Tmem270, Tmem273, Tmem33, Tmem35b, Tmem39a, Tmem39b, Tmem41a, Tmem41b, Tmem42, Tmem43, Tmem50a, Tmem50b, Tmem53, Tmem59, Tmem60, Tmem62, Tmem63b, Tmem64, Tmem65, Tmem67, Tmem68, Tmem69, Tmem70, Tmem71,
Tmem74, Tmem79, Tmem82, Tmem86a, Tmem87a, Tmem87b, Tmem9, Tmem94, Tmem97, Tmem9b, Tmf1, Tmie, Tmigd3, Tmod3, Tmpo, Tmppe, Tmprss4, Tmprss7, Tmsb4x, Tmt1a, Tmtc2, Tmtc3, Tmtc4, Tmub1, Tmub2,
Tmx1, Tmx2, Tmx3, Tmx4, Tnf, Tnfaip1, Tnfaip2, Tnfaip3, Tnfaip8, Tnfaip8l1, Tnfaip8l2, Tnfrsf12a, Tnfrsf13b, Tnfrsf13c, Tnfrsf18, Tnfrsf1a, Tnfrsf22, Tnfrsf26, Tnfrsf8, Tnfrsf9, Tnfsf13, Tnfsf13b, Tnfsf14, Tnfsf8, Tnfsf9,
Tnik, Tnip1, Tnip2, Tnip3, Tnk2, Tnks, Tnks2, Tnni2, Tnni3, Tnnt1, Tnpo1, Tnpo2, Tnpo3, Tnrc18, Tnrc6b, Tnrc6c, Tns1, Tns3, Tob1, Tob2, Toe1, Togaram1, Tollip, Tom1l1, Tom1l2,
Tomm20, Tomm22, Tomm34, Tomm40, Tomm40l, Tomm5, Tomm6, Tomm7, Tomm70a, Top1, Top1mt, Top2a, Top2b, Top3a, Top3b, Topbp1, Topors, Tor1a, Tor1aip1, Tor1aip2, Tor1b, Tor2a, Tor3a, Tor4a, Tox,
Tox4, Tpcn1, Tpcn2, Tpd52, Tpd52l2, Tpgs1, Tpgs2, Tph2, Tpi1, Tpk1, Tpm1, Tpm3, Tpmt, Tpp1, Tpp2, Tpr, Tpra1, Tprg1l, Tprkb, Tprn, Tpst1, Tpst2, Tpt1, Tpx2, Tra2a,
Tra2b, Trabd, Tradd, Traf2, Traf3, Traf3ip3, Traf4, Traf5, Traf6, Traf7, Trafd1, Traip, Traj15, Trak2, Tram1, Tram2, Trap1, Trap1a, Trappc1, Trappc10, Trappc11, Trappc12, Trappc13, Trappc14, Trappc2b,
Trappc2l, Trappc3, Trappc4, Trappc6a, Trappc6b, Trappc8, Trappc9, Trat1, Trav14n-3, Trav16, Trav3-4, Trbv31, Trdmt1, Trem3, Treml4, Treml6, Trex1, Trf, Trgv6, Triap1, Trib1, Trib2, Trib3, Trim11, Trim12a,
Trim12c, Trim14, Trim17, Trim2, Trim21, Trim23, Trim24, Trim25, Trim26, Trim27, Trim28, Trim30a, Trim30b, Trim30d, Trim32, Trim34a, Trim34b, Trim35, Trim36, Trim37, Trim39, Trim41, Trim44, Trim45, Trim46,
Trim5, Trim56, Trim6, Trim62, Trim65, Trim68, Trim7, Triobp, Trip10, Trip11, Trip12, Trip13, Trip4, Trir, Trit1, Trmo, Trmt1, Trmt10a, Trmt10b, Trmt10c, Trmt11, Trmt112, Trmt13, Trmt1l, Trmt2a,
Trmt2b, Trmt44, Trmt5, Trmt6, Trmt61a, Trmu, Trnau1ap, Trnt1, Troap, Trp53, Trp53bp1, Trp53bp2, Trp53i11, Trp53i13, Trp53inp1, Trp53rka, Trp53rkb, Trpa1, Trpc4ap, Trpm1, Trpm2, Trpm4, Trpm5, Trpm7, Trpm8,
Trpt1, Trpv2, Trub1, Trub2, Tsc2, Tsc22d1, Tsc22d2, Tsc22d4, Tsen15, Tsen2, Tsen34, Tsen54, Tsfm, Tsg101, Tsga10, Tshz1, Tsku, Tsn, Tsnax, Tsnaxip1, Tspan13, Tspan14, Tspan15, Tspan17, Tspan32,
Tspan33, Tspan4, Tspan6, Tspear, Tspo, Tspyl1, Tspyl2, Tspyl4, Tsr1, Tsr3, Tssc4, Tssk6, Tst, Tstd2, Tstd3, Ttbk2, Ttc1, Ttc12, Ttc13, Ttc14, Ttc16, Ttc17, Ttc19, Ttc21a, Ttc21b,
Ttc27, Ttc32, Ttc33, Ttc38, Ttc39a, Ttc39b, Ttc39d, Ttc4, Ttc41, Ttc5, Ttc7, Ttc9c, Ttf1, Ttf2, Tti1, Tti2, Ttk, Ttll1, Ttll10, Ttll11, Ttll12, Ttll13, Ttll4, Ttll5, Ttll6,
Ttn, Ttpal, Ttyh3, Tuba1a, Tuba1c, Tuba4a, Tubb4b, Tubb5, Tubd1, Tube1, Tubg1, Tubg2, Tubgcp2, Tubgcp3, Tubgcp4, Tubgcp5, Tubgcp6, Tufm, Tuft1, Tulp3, Tulp4, Tusc2, Tusc3, Tut1, Tut4,
Tut7, Tvp23b, Twf1, Twf2, Twnk, Txk, Txlna, Txlnb, Txlng, Txn1, Txn2, Txndc11, Txndc12, Txndc15, Txndc16, Txndc17, Txndc5, Txndc9, Txnip, Txnl1, Txnl4a, Txnl4b, Txnrd1, Txnrd2, Tyms,
Tyro3, Tyrobp, Tysnd1, Tyw1, Tyw2, Tyw3, Tyw5, Tzmp1, U2af1, U2af1l4, U2af2, U2surp, Uap1, Uap1l1, Uba1, Uba2, Uba3, Uba5, Uba52, Uba6, Uba7, Ubac1, Ubac2, Ubald1, Ubald2,
Ubap1, Ubap2, Ubap2l, Ubash3a, Ubash3b, Ubb, Ubc, Ube2b, Ube2c, Ube2d1, Ube2d2a, Ube2d3, Ube2e1, Ube2e2, Ube2e3, Ube2f, Ube2g1, Ube2g2, Ube2h, Ube2i, Ube2j1, Ube2j2, Ube2l3, Ube2m, Ube2n,
Ube2o, Ube2q1, Ube2r2, Ube2s, Ube2t, Ube2v1, Ube2v2, Ube2w, Ube2z, Ube3a, Ube3b, Ube3c, Ube3d, Ube4a, Ube4b, Ubfd1, Ubiad1, Ubl3, Ubl4a, Ubl5, Ubl7, Ublcp1, Ubn1, Ubn2, Ubox5,
Ubp1, Ubqln1, Ubqln4, Ubr1, Ubr2, Ubr4, Ubr5, Ubr7, Ubtd1, Ubxn1, Ubxn11, Ubxn2a, Ubxn2b, Ubxn4, Ubxn6, Ubxn7, Ubxn8, Uchl3, Uchl5, Uck1, Uckl1, Ucp2, Uevld, Ufc1, Ufd1,
Ufl1, Ufm1, Ufsp1, Ufsp2, Ugcg, Ugdh, Uggt1, Uggt2, Ugp2, Uhmk1, Uhrf1, Uhrf2, Uimc1, Ulbp1, Ulk1, Ulk2, Ulk3, Ulk4, Umad1, Umps, Unc119, Unc13a, Unc13d, Unc45a, Unc50,
Unc5cl, Unc93b1, Unk, Unkl, Upf1, Upf2, Upf3a, Upf3b, Uqcc1, Uqcc2, Uqcc3, Uqcc4, Uqcc5, Uqcc6, Uqcr10, Uqcr11, Uqcrb, Uqcrc1, Uqcrc2, Uqcrfs1, Uqcrh, Uqcrq, Urb1, Urb2, Urgcp,
Uri1, Urm1, Urod, Uros, Usb1, Use1, Usf1, Usf3, Ushbp1, Uso1, Usp1, Usp11, Usp12, Usp14, Usp15, Usp16, Usp18, Usp19, Usp2, Usp20, Usp21, Usp22, Usp24, Usp25, Usp27x,
Usp28, Usp3, Usp30, Usp31, Usp32, Usp33, Usp34, Usp35, Usp36, Usp37, Usp38, Usp39, Usp4, Usp42, Usp43, Usp45, Usp46, Usp48, Usp5, Usp53, Usp6nl, Usp8, Usp9x, Uspl1, Utp11,
Utp14a, Utp15, Utp18, Utp20, Utp23, Utp25, Utp3, Utp4, Utp6, Uvrag, Uvssa, Uxs1, Uxt, Vac14, Vamp1, Vamp2, Vamp3, Vamp4, Vamp8, Vangl2, Vapa, Vapb, Vars1, Vars2, Vasp,
Vat1, Vav1, Vav2, Vcan, Vcf1, Vcf2, Vcl, Vcp, Vcpip1, Vcpkmt, Vdac1, Vdac2, Vdac3, Vegfa, Vegfb, Vezf1, Vezt, Vgf, Vgll4, Vhl, Vill, Vim, Vipas39, Virma, Vkorc1,
Vkorc1l1, Vma12, Vma21, Vma22, Vmac, Vmn1r4, Vmp1, Vpreb1a, Vps11, Vps13a, Vps13b, Vps13d, Vps16, Vps18, Vps25, Vps26a, Vps26b, Vps26c, Vps28, Vps29, Vps33a, Vps33b, Vps35l, Vps37a, Vps37b,
Vps37c, Vps37d, Vps39, Vps41, Vps45, Vps4a, Vps4b, Vps50, Vps51, Vps52, Vps53, Vps54, Vps72, Vps8, Vps9d1, Vrk1, Vrk3, Vsir, Vta1, Vti1a, Vti1b, Vwa5a, Vwa8, Vwf, Wac,
Wapl, Wars1, Wars2, Was, Wasf1, Wasf2, Washc1, Washc2, Washc3, Washc4, Washc5, Wasl, Wbp11, Wbp1l, Wbp2, Wbp4, Wdcp, Wdfy1, Wdfy2, Wdfy3, Wdfy4, Wdhd1, Wdpcp, Wdr1, Wdr11,
Wdr12, Wdr13, Wdr17, Wdr18, Wdr19, Wdr24, Wdr25, Wdr26, Wdr3, Wdr31, Wdr35, Wdr36, Wdr37, Wdr38, Wdr4, Wdr41, Wdr43, Wdr44, Wdr45, Wdr45b, Wdr46, Wdr48, Wdr5, Wdr53, Wdr55,
Wdr59, Wdr5b, Wdr62, Wdr7, Wdr70, Wdr73, Wdr74, Wdr75, Wdr76, Wdr77, Wdr81, Wdr83, Wdr83os, Wdr89, Wdr90, Wdr91, Wdr93, Wdsub1, Wdtc1, Wee1, Wfdc21, Wfdc3, Wfs1, Whamm, Whr1,
Whrn, Wif1, Wipf1, Wipf2, Wipi1, Wipi2, Wiz, Wnk1, Wnt1, Wnt11, Wnt6, Wrap53, Wrap73, Wrn, Wrnip1, Wsb1, Wscd1, Wtap, Wwc2, Wwox, Wwp1, Wwp2, Wwtr1, Xab2, Xaf1,
Xbp1, Xdh, Xiap, Xirp1, Xkr5, Xkr8, Xndc1, Xntrpc, Xpa, Xpc, Xpnpep1, Xpnpep2, Xpnpep3, Xpo1, Xpo4, Xpo5, Xpo6, Xpo7, Xpot, Xpr1, Xrcc1, Xrcc2, Xrcc3, Xrcc4, Xrcc5,
Xrcc6, Xrn1, Xrn2, Xrra1, Xtbd1, Xxylt1, Xylt2, Yae1d1, Yars1, Yars2, Ybey, Ybx1, Ybx3, Ydjc, Yeats4, Yes1, Yif1a, Yif1b, Yipf1, Yipf2, Yipf3, Yipf4, Yipf5, Yipf6, Yjefn3,
Yju2, Yju2b, Ykt6, Ylpm1, Yme1l1, Yod1, Ypel2, Ypel3, Ypel5, Yrdc, Ythdc1, Ythdf1, Ythdf2, Ythdf3, Ywhab, Ywhae, Ywhag, Ywhah, Ywhaq, Ywhaz, Yy1, Yy2, Zap70, Zbed4, Zbed6,
Zbp1, Zbtb1, Zbtb11, Zbtb12, Zbtb14, Zbtb17, Zbtb18, Zbtb20, Zbtb21, Zbtb22, Zbtb24, Zbtb25, Zbtb26, Zbtb3, Zbtb33, Zbtb34, Zbtb35, Zbtb37, Zbtb38, Zbtb39, Zbtb4, Zbtb40, Zbtb41, Zbtb43, Zbtb44,
Zbtb45, Zbtb46, Zbtb48, Zbtb49, Zbtb5, Zbtb6, Zbtb7a, Zbtb7b, Zbtb8os, Zbtb9, Zc2hc1a, Zc3h10, Zc3h11a, Zc3h12a, Zc3h12c, Zc3h12d, Zc3h13, Zc3h14, Zc3h15, Zc3h18, Zc3h3, Zc3h6, Zc3h7a, Zc3hav1, Zc3hc1,
Zc4h2, Zcchc10, Zcchc17, Zcchc2, Zcchc4, Zcchc7, Zcchc9, Zcrb1, Zcwpw1, Zdhhc12, Zdhhc13, Zdhhc16, Zdhhc17, Zdhhc18, Zdhhc21, Zdhhc23, Zdhhc24, Zdhhc3, Zdhhc4, Zdhhc5, Zdhhc6, Zdhhc7, Zdhhc8, Zeb1, Zeb2,
Zer1, Zfand1, Zfand2a, Zfand2b, Zfand3, Zfand4, Zfand5, Zfand6, Zfas1, Zfat, Zfc3h1, Zfhx2, Zfp1, Zfp1004, Zfp1005, Zfp1006, Zfp1008, Zfp101, Zfp106, Zfp110, Zfp111, Zfp113, Zfp119a, Zfp119b, Zfp12,
Zfp120, Zfp128, Zfp141, Zfp142, Zfp143, Zfp146, Zfp148, Zfp157, Zfp160, Zfp169, Zfp174, Zfp180, Zfp182, Zfp184, Zfp189, Zfp202, Zfp207, Zfp212, Zfp213, Zfp217, Zfp219, Zfp229, Zfp235, Zfp236, Zfp239,
Zfp24, Zfp251, Zfp26, Zfp260, Zfp263, Zfp266, Zfp267, Zfp268, Zfp27, Zfp273, Zfp275, Zfp276, Zfp277, Zfp28, Zfp280b, Zfp280c, Zfp280d, Zfp281, Zfp286, Zfp292, Zfp3, Zfp300, Zfp316, Zfp319, Zfp322a,
Zfp324, Zfp326, Zfp329, Zfp335, Zfp341, Zfp346, Zfp35, Zfp354c, Zfp36, Zfp362, Zfp367, Zfp369, Zfp36l1, Zfp36l2, Zfp383, Zfp384, Zfp386, Zfp395, Zfp398, Zfp40, Zfp407, Zfp408, Zfp41, Zfp414, Zfp418,
Zfp420, Zfp422, Zfp426, Zfp429, Zfp438, Zfp444, Zfp446, Zfp451, Zfp455, Zfp456, Zfp457, Zfp458, Zfp459, Zfp46, Zfp467, Zfp472, Zfp473, Zfp493, Zfp507, Zfp51, Zfp511, Zfp512, Zfp512b, Zfp513, Zfp518a,
Zfp523, Zfp524, Zfp526, Zfp54, Zfp541, Zfp551, Zfp553, Zfp558, Zfp560, Zfp563, Zfp566, Zfp568, Zfp574, Zfp579, Zfp58, Zfp593, Zfp595, Zfp597, Zfp598, Zfp599, Zfp60, Zfp605, Zfp606, Zfp607b, Zfp609,
Zfp61, Zfp612, Zfp617, Zfp62, Zfp622, Zfp623, Zfp629, Zfp637, Zfp638, Zfp639, Zfp64, Zfp646, Zfp65, Zfp652, Zfp653, Zfp655, Zfp658, Zfp661, Zfp663, Zfp664, Zfp668, Zfp672, Zfp677, Zfp68, Zfp687,
Zfp688, Zfp689, Zfp69, Zfp691, Zfp692, Zfp696, Zfp7, Zfp703, Zfp706, Zfp707, Zfp708, Zfp709, Zfp710, Zfp712, Zfp715, Zfp719, Zfp729a, Zfp729b, Zfp738, Zfp740, Zfp746, Zfp747, Zfp747l1, Zfp748, Zfp759,
Zfp760, Zfp763, Zfp764, Zfp764l1, Zfp768, Zfp771, Zfp772, Zfp773, Zfp777, Zfp784, Zfp786, Zfp787, Zfp788, Zfp790, Zfp791, Zfp799, Zfp800, Zfp808, Zfp809, Zfp81, Zfp810, Zfp819, Zfp82, Zfp821, Zfp825,
Zfp827, Zfp830, Zfp839, Zfp84, Zfp846, Zfp85, Zfp850, Zfp865, Zfp866, Zfp868, Zfp87, Zfp871, Zfp874a, Zfp874b, Zfp882, Zfp90, Zfp91, Zfp93, Zfp932, Zfp933, Zfp935, Zfp937, Zfp938, Zfp94, Zfp940,
Zfp942, Zfp945, Zfp946, Zfp948, Zfp949, Zfp950, Zfp951, Zfp953, Zfp954, Zfp958, Zfp959, Zfp960, Zfp961, Zfp963, Zfp972, Zfp974, Zfp975, Zfp984, Zfp994, Zfp995, Zfpl1, Zfpm1, Zfr, Zfr2, Zfx,
Zfyve1, Zfyve16, Zfyve19, Zfyve21, Zfyve26, Zfyve27, Zgpat, Zgrf1, Zhx1, Zhx2, Zhx3, Zkscan1, Zkscan14, Zkscan17, Zkscan3, Zkscan5, Zkscan6, Zkscan8, Zmat1, Zmat2, Zmat3, Zmat5, Zmiz1, Zmiz2, Zmpste24,
Zmym1, Zmym5, Zmym6, Zmynd12, Zmynd19, Zmynd8, Znfx1, Zng1, Znhit1, Znhit2, Znhit3, Znhit6, Znrd2, Znrf1, Znrf2, Znrf3, Zpbp, Zpbp2, Zpr1, Zranb1, Zranb2, Zranb3, Zrsr2, Zscan12, Zscan2,
Zscan20, Zscan21, Zscan22, Zscan25, Zscan26, Zscan29, Zswim1, Zswim3, Zswim4, Zswim6, Zswim7, Zswim8, Zswim9, Zup1, Zw10, Zwilch, Zwint, Zxdc, Zyx, Zzef1, Zzz3

Transcription factor: Elf1 (E74 like ETS transcription factor 1)
